cannabinoid signaling pathway
Homo sapiens, Harmonizome dataset GO Biological Process Annotations 2015

The series of molecular signals generated as a consequence of a cannabinoid binding to a cell surface receptor. The pathway proceeds with the receptor transmitting the signal to a heterotrimeric G-protein complex and ends with regulation of a downstream cellular process, e.g. transcription. Cannabinoids are a class of diverse chemical compounds that include the endocannabinoids and the phytocannabinoids. (Gene Ontology, GO_0038171)

Link: http://amigo.geneontology.org/amigo/term/GO:0038171
Set type: biological process

Genes (4):
- GPR55 (G protein-coupled receptor 55)
- CNR1 (cannabinoid receptor 1)
- CNR2 (cannabinoid receptor 2)
- DAGLA (diacylglycerol lipase alpha)
